Set: kidney failure
Species: Homo sapiens
Database: Harmonizome dataset GWASdb SNP-Disease Associations
Description: A kidney disease characterized by the failure of the kidneys to adequately filter waste products from the blood. (Human Disease Ontology, DOID_1074)
Link: http://jjwanglab.org/gwasdb/gwasdb2/gwasdb2/go_trait/DOID:1074
Set type: disease
Association: gene-disease associations by manual GWAS curation
Measurement: genetic association by data aggregation from genome-wide association and other genetic association studies

Genes (276):
OSBPL1A DNAJC16 SHROOM3 ADCY5 HMGA2 DTWD2 CDKAL1 UBE2Q2 GAREM1 CPS1 ALMS1P1 BCAS3 SLC7A9 SLC34A1 GCKR NAT8 PIP5K1B PRKAG2 WDR72 DAB2 SLC22A2 TFDP2 DACH1 ATXN2 GRIP1
MAP3K15 LCORL CEP89 SFI1 GRM1 PTPRE SMYD3 TBX2 UMOD MYH9 SLC6A13 ABCA1 CDK12 ADRB1 PHACTR1 WDR37 RNF185 FRMD4A LIMK2 ALMS1 INO80 SLC47A1 PDE3A ENOX1 PDE4D
LARGE1 SGK1 HSDL2 DOK6 PDZRN3 CHN2 CALM2 FBXL20 CDH2 COL4A3 KIRREL3 GRIK2 PVT1 GAS2 ZBTB20 KIAA1958 CENPM CARS1 KCNQ1 STEAP1B PTPRM SPATS2L SORBS1 ABCA4 PCSK2
SLC2A4 NRG1 ELMO1 PRR5L SH3BP4 TENM4 NFKB1 UNC5C CDC6 NTNG2 SSR3 TSBP1 WDR20 LOC100132891 LOC100294145 TBC1D22A TBC1D14 CACNA1C ABCC4 PDE5A MXRA7 GRM4 CDH6 PRRC2A RETREG1
SMYD2 KAZN NR5A2 KCNN2 NCALD MARCHF11 MACF1 ASAP1 CNTN1 RBFOX1 IL1RAPL1 ILDR1 COL11A2 ENTREP2 ISM1 SHANK2 IL12RB1 DNAH11 TBC1D31 MSRA NTN1 MRPL48 FGF12 MTUS1 OR2L13
GABRB1 MAP3K5 SYT1 NTM BEND5 MYO5B STK3 TMEM63C NRXN1 SCOC SH2D4A LOC645513 RXRB RNF17 ZNF202 FOXO3 GAP43 LOC284661 KCNAB1 KCNMA1 NRXN3 NEGR1 ELAVL4 ESRRG HSP90AA1
FABP2 ZMIZ1 CA10 NBN KIAA1549L UBE2J1 DNAH5 IL21R GOLGA1 GRID2 IPO11 PPFIA2 SH3GL2 PEX7 SAR1A TNRC6B PCDH9 FAM217A CERS6 VWDE OPCML ADD1 ISG20 SIK3 CTIF
CADM4 LOC63930 PAFAH1B2 ZNF714 ACSS3 MAPRE2 PKD1L2 MS4A4A RBFOX3 MACROD2 KRT35 SEMA3A KRT2 HECW1 ALPK1 MAL2 CFAP61 SDK1 SH2D4B SPOCK3 CCR5 CDH8 DECR1 NEB NECTIN1
CDH13 DPP10 GRAMD2B EPB41 RGS6 ATP8A2 LRP1B TLE3 BID MUC4 RAI14 NELL1 PIP4K2A ZNF697 EYA1 CRBN KRT33B CTNND2 FMN2 GNG4 CSGALNACT1 EPHX1 AGBL1 MMS22L SIDT2
MGC27382 KRTAP16-1 MAGI2 RABGAP1L WDR1 MPHOSPH10 PLCD3 SCG3 XPNPEP1 DNAH12 ABCC13 RRBP1 FARP2 WWOX EXOSC3 PARD6B SV2C GALNTL6 ANK2 WDR17 ACOX3 UNC13C PREX2 CFAP20DC PQBP1
FAM107B PTN ADD3 YPEL1 F9 FHOD3 BAG1 APPBP2 THBS4 TELO2 TMPO BMPR1B ZNF180 ITGA1 IGDCC4 VWF PRAG1 C4orf33 ALS2CL COL5A1 COL4A1 PRUNE1 GRHL2 NRG4 BMP5
CHD9
